Organism: Homo sapiens
Source: RegNetwork

Targets (23):
IRF7, TRIB2, NEUROD1, GNRH1, JUN, IRF2, RHOXF2, RUNX1, RBPMS, NKX3-1, TERT, FSHB, NR5A1, HES1, RUNX2, DVL3, POU1F1, DUX4, PRL, TBX4, EGR1, LHB, IFNA1

Regulator: PITX1 (paired like homeodomain 1)
